regulation of RNA export from nucleus
Rattus norvegicus, Gene Ontology annotations

Any process that modulates the frequency, rate or extent of the directed movement of RNA from the nucleus to the cytoplasm.

Identifier: GO:0046831
Synonyms: regulation of RNA export from cell nucleus; regulation of RNA export out of nucleus; regulation of RNA transport from nucleus to cytoplasm; regulation of RNA-nucleus export
Parent terms: is a regulation of nucleobase-containing compound transport; is a regulation of nucleocytoplasmic transport
Regulates: regulates RNA export from nucleus
Child terms with annotated genes: regulation of mRNA export from nucleus (9); negative regulation of RNA export from nucleus (3); positive regulation of RNA export from nucleus (5)
Aspect: biological process
Evidence codes: ISO sequence orthology; ISS sequence or structural similarity

Genes annotated directly (1):
- Khdrbs1 (KH RNA binding domain containing, signal transduction associated 1): acts upstream of or within, ISO | involved in, ISS

Further genes annotated to more specific terms (16):
Akap8l Wnk1 Thoc5 Ncbp2 Tpr Dhx9 Setd2 Cpsf6 Nrde2 Nup153 Iws1 Nsun2 Hhex Ddx39a Alkbh5 Thoc2
